Set: PMC4487016 F3
Species: Homo sapiens
Database: Enrichr library PFOCR Pathways 2023
Study: PMC4487016
Set type: genes read from a pathway figure of a published paper
Resource: https://pfocr.wikipathways.org/

Genes (10):
- NPR2 (natriuretic peptide receptor 2)
- NPR3 (natriuretic peptide receptor 3)
- DEPDC5 (DEP domain containing 5, GATOR1 subcomplex subunit)
- SEH1L (SEH1 like nucleoporin)
- SEC13 (SEC13 homolog, nuclear pore and COPII component)
- NPRL2 (NPR2 like, GATOR1 complex subunit)
- WDR59 (WD repeat domain 59)
- WDR24 (WD repeat domain 24)
- NPRL3 (NPR3 like, GATOR1 complex subunit)
- MIOS (meiosis regulator for oocyte development)
